Organism: Mus musculus
Source: Enrichr library MGI Mammalian Phenotype 2017
Set type: genes associated with a phenotype

Genes (14):
- Flt3l (FMS-like tyrosine kinase 3 ligand)
- Cd83 (CD83 antigen)
- Mir142hg (Mir142 host gene (non-protein coding))
- Was (Wiskott-Aldrich syndrome)
- Rfx5 (regulatory factor X, 5 (influences HLA class II expression))
- Rras2 (RAS oncogene related 2)
- Cd8b1 (CD8 subunit beta 1)
- Plcg2 (phospholipase C, gamma 2)
- Oxsr1 (oxidative-stress responsive 1)
- Marchf1 (membrane associated ring-CH-type finger 1)
- Ikzf1 (IKAROS family zinc finger 1)
- Jak3 (Janus kinase 3)
- Cd8a (CD8 subunit alpha)
- Zbtb46 (zinc finger and BTB domain containing 46)

Gene set: MP:0005461 abnormal dendritic cell morphology
